# 16143142-Table4

Organism: Homo sapiens
Source: Harmonizome dataset GeneSigDB Published Gene Signatures
Set type: PubMedID
Association: gene-PubMedID associations by PubMedID of publication reporting gene signature
Measurement: association by data aggregation

Genes (51):
- ASXL1 (ASXL transcriptional regulator 1)
- MAPRE1 (microtubule associated protein RP/EB family member 1)
- GOSR1 (golgi SNAP receptor complex member 1)
- CASP2 (caspase 2)
- SMG5 (SMG5 nonsense mediated mRNA decay factor)
- HNRNPL (heterogeneous nuclear ribonucleoprotein L)
- PRKCI (protein kinase C iota)
- TTI1 (TELO2 interacting protein 1)
- ANP32E (acidic nuclear phosphoprotein 32 family member E)
- NARS1 (asparaginyl-tRNA synthetase 1)
- SEPTIN9 (septin 9)
- PRPF6 (pre-mRNA processing factor 6)
- ATP5F1D (ATP synthase F1 subunit delta)
- CNOT9 (CCR4-NOT transcription complex subunit 9)
- STAU1 (staufen double-stranded RNA binding protein 1)
- LTN1 (listerin E3 ubiquitin protein ligase 1)
- PLAGL2 (PLAG1 like zinc finger 2)
- SMAD4 (SMAD family member 4)
- MED22 (mediator complex subunit 22)
- WDR43 (WD repeat domain 43)
- VEGFB (vascular endothelial growth factor B)
- RAB3GAP1 (RAB3 GTPase activating protein catalytic subunit 1)
- TSPAN31 (tetraspanin 31)
- ME2 (malic enzyme 2)
- STX16 (syntaxin 16)
- SKIC3 (SKI3 subunit of superkiller complex)
- DLGAP4 (DLG associated protein 4)
- NCOA6 (nuclear receptor coactivator 6)
- TGFBR2 (transforming growth factor beta receptor 2)
- NDUFC1 (NADH:ubiquinone oxidoreductase subunit C1)
- IL27RA (interleukin 27 receptor subunit alpha)
- MYBL2 (MYB proto-oncogene like 2)
- ZC3HAV1 (zinc finger CCCH-type containing, antiviral 1)
- TNFSF9 (TNF superfamily member 9)
- SNORD58A (small nucleolar RNA, C/D box 58A)
- UVRAG (UV radiation resistance associated)
- TM9SF4 (transmembrane 9 superfamily member 4)
- FGFBP1 (fibroblast growth factor binding protein 1)
- TSPYL1 (TSPY like 1)
- RTN4 (reticulon 4)
- PURA (purine rich element binding protein A)
- CTNNB1 (catenin beta 1)
- ATP5F1A (ATP synthase F1 subunit alpha)
- BCL10 (BCL10 immune signaling adaptor)
- RAE1 (ribonucleic acid export 1)
- VAPB (VAMP associated protein B and C)
- CHUK (component of inhibitor of nuclear factor kappa B kinase complex)
- GATAD1 (GATA zinc finger domain containing 1)
- RALY (RALY heterogeneous nuclear ribonucleoprotein)
- YWHAB (tyrosine 3-monooxygenase/tryptophan 5-monooxygenase activation protein beta)
- TSR2 (TSR2 ribosome maturation factor)

Study: PMID:16143142
Link: http://genesigdb.org/genesigdb/signaturedetail.jsp?signatureId=16143142-Table4
